Organism: Escherichia coli K-12
Source: Gene Ontology annotations
Aspect: molecular function
Evidence codes: IEA electronic annotation

Genes annotated directly (1):
- hcxB: enables, IEA

Further genes annotated to more specific terms (3):
ldhA, ydiJ, ygcU

GO term: (2R)-2-hydroxyacid dehydrogenase (NAD+) activity
Catalysis of the reaction: a (2R)-2-hydroxycarboxylate + NAD+ = a 2-oxocarboxylate + NADH + H+.
Identifier: GO:0140175
Parent terms: is a oxidoreductase activity, acting on the CH-OH group of donors, NAD or NADP as acceptor
Child terms with annotated genes: D-lactate dehydrogenase (NAD+) activity (3); (2R)-hydroxyphenylpyruvate reductase [NAD(P)H] activity (1)
